Organism: Mus musculus
Source: Gene Ontology annotations
Aspect: biological process
Evidence codes: IEA electronic annotation; ISO sequence orthology

Genes annotated directly (2):
- Pitx3 (paired-like homeodomain transcription factor 3): involved in, ISO; IEA
- Ryk (receptor-like tyrosine kinase): involved in, ISO

GO term: positive regulation of cell proliferation in midbrain
Any process that activates or increases the frequency, rate or extent of cell proliferation in midbrain.
Identifier: GO:1904935
Synonyms: positive regulation of cell proliferation in mesencephalon; up regulation of cell proliferation in mesencephalon; up regulation of cell proliferation in midbrain; up-regulation of cell proliferation in mesencephalon; up-regulation of cell proliferation in midbrain; upregulation of cell proliferation in mesencephalon
Parent terms: is a regulation of cell proliferation in midbrain; is a positive regulation of neural precursor cell proliferation
Regulates: positively regulates cell proliferation in midbrain
